autosomal recessive nonsyndromic deafness 117
Xenopus laevis, Alliance of Genome Resources disease annotations

An autosomal recessive nonsyndromic deafness characterized by bilateral moderate-to-profound sensorineural deafness with onset in early childhood that has material basis in homozygous mutation in the CLRN2 gene on chromosome 4p15.

Identifier: DOID:0070671
Synonyms: autosomal recessive deafness 117; CLRN2-RELATED CONDITION; DFNB117; HEARING LOSS, AUTOSOMAL RECESSIVE 117
Parent terms: is a autosomal recessive nonsyndromic deafness
Evidence codes: IEA electronic annotation

Associated genes (2):
- clrn2.L (clarin 2 L homeolog): implicated via orthology, IEA based on CLRN2 (Hsa)
- clrn2.S (clarin 2 S homeolog): implicated via orthology, IEA based on CLRN2 (Hsa)
